maintenance of epithelial cell apical/basal polarity
Macaca mulatta, Gene Ontology annotations

The maintenance of the apicobasal polarity of an epithelial cell.

Identifier: GO:0045199
Parent terms: is a maintenance of apical/basal cell polarity; is a establishment or maintenance of epithelial cell apical/basal polarity
Aspect: biological process
Evidence codes: IEA electronic annotation; ISS sequence or structural similarity

Genes annotated directly (3):
- CRB2 (crumbs cell polarity complex component 2): involved in, IEA; ISS (occurs in germinal neuroepithelium)
- NHERF1 (NHERF family PDZ scaffold protein 1): involved in, IEA
- WDR1 (WD repeat domain 1): involved in, IEA
